# mild pre-eclampsia

Organism: Mus musculus
Source: Alliance of Genome Resources disease annotations
Evidence codes: IEA electronic annotation

A pre-eclampsia characterized by the presence of hypertension without evidence of end-organ damage, in a woman who was normotensive before 20 weeks' gestation.

Associated genes (1):
- Gpx3 (glutathione peroxidase 3): marker via orthology, IEA based on GPX3 (Hsa)

Identifier: DOID:10590
Parent terms: is a pre-eclampsia
